Organism: Homo sapiens
Source: DrugCentral

Targets (5):
- MAOA (monoamine oxidase A): inhibitor; mechanism of action; pKi 7.409; enzyme
- TEAD1 (TEA domain transcription factor 1): pKd 4.92; transcription factor
- TEAD2 (TEA domain transcription factor 2): pIC50 4.48; transcription factor
- TEAD3 (TEA domain transcription factor 3): pIC50 4.36; transcription factor
- TEAD4 (TEA domain transcription factor 4): pIC50 4.44; transcription factor

Compound: pirlindole
